Organism: Caenorhabditis elegans
Source: WormBase phenotype annotations

Genes whose perturbation gives this phenotype (69):
- 21ur-15162 (ncRNA): (allele) WBPaper00038522
- 21ur-7314 (ncRNA): (allele) WBPaper00038522
- apc-11 (Anaphase-promoting complex subunit 11): (RNAi) WBPaper00044995
- bar-1 (Beta-catenin/armadillo-related protein 1): (allele) WBPaper00003383; (allele) WBPaper00003818; (allele) WBPaper00006110; 4 more
- bec-1 (Beclin homolog): (RNAi) WBPaper00037794
- C37A5.11 (Very-long-chain 3-oxoacyl-CoA synthase): (RNAi) WBPaper00027355
- cam-1 (Tyrosine-protein kinase receptor cam-1): (allele) WBPaper00006269; (RNAi) WBPaper00046000
- catp-8 (putative manganese-transporting ATPase catp-8): (allele) WBPaper00061583
- cfz-2 (Frizzled-2): (allele) WBPaper00026706
- cwn-1 (Protein Wnt-1): (allele) WBPaper00026706
- cwn-2 (Protein Wnt-2): (allele) WBPaper00026706
- ddx-17 (RNA helicase): (RNAi) WBPaper00042023
- dnc-1 (Dynactin subunit 1;Dynein associated protein domain-containing protein): (allele) WBPaper00034745
- dpy-17 (Cuticle collagen dpy-17): (allele) WBPaper00067853
- dpy-19 (C-mannosyltransferase dpy-19): (allele) WBPaper00004437; (allele) WBPaper00040419
- dpy-23 (AP-2 complex subunit mu): (allele) WBPaper00031356
- eel-1 (HECT-type E3 ubiquitin transferase): (RNAi) WBPaper00044995
- egc-3 (E Granule Component): (RNAi) WBPaper00044216
- egl-20 (Protein Wnt): (allele) WBPaper00002582; (allele) WBPaper00006110; (allele) WBPaper00031356
- egl-27 (Egg-laying defective protein 27;GATA-type domain-containing protein): (allele) WBPaper00003450
- hch-1 (Zinc metalloproteinase nas-34): (allele) WB:WBVar00144266; (allele) WB:WBVar00144383
- hse-5 (D-glucuronyl C5-epimerase): (RNAi) WBPaper00046364
- larp-1 (La-related protein 1): (allele) WBPaper00061063
- lin-17 (Frizzled-4): (allele) WBPaper00002582; (allele) WBPaper00006110; (allele) WBPaper00024898
- lin-44 (Abnormal cell lineage protein 44): (allele) WBPaper00026706
- mab-5 (Homeobox protein mab-5): (allele) WBPaper00002582; (allele) WBPaper00006110
- marc-2 (RING-CH-type domain-containing protein): (RNAi) WBPaper00044995
- mig-1 (Frizzled-4): (allele) WBPaper00002582; (allele) WBPaper00006110
- mig-13 (Abnormal cell migration protein 13): (allele) WB:WBVar00089202
- mig-14 (Protein wntless homolog): (allele) WBPaper00002582; (allele) WBPaper00031356
- mig-15 (Serine/threonine-protein kinase mig-15): (allele) WBPaper00006110; (allele) WB:WBVar00241556
- mig-2 (Ras-related C3 botulinum toxin substrate 1;Signal recognition particle protein): (allele) WB:WBVar00241505
- mig-21 (Abnormal cell migration protein 21): (allele) WBPaper00040419; (RNAi) WBPaper00040419
- mig-5 (Segment polarity protein dishevelled homolog mig-5): (allele) WBPaper00028396; (allele) WB:WBVar00251491; (RNAi) WBPaper00042023
- mom-5 (Protein mom-5): (allele) WBPaper00026706; (RNAi) WBPaper00046000
- mtm-1 (Phosphatidylinositol-3,5-bisphosphate 3-phosphatase mtm-1): (RNAi) WBPaper00037794
- mtm-3 (Phosphatidylinositol-3,5-bisphosphate 3-phosphatase MTMR3): (RNAi) WBPaper00037794
- nfm-1 (FERM domain-containing protein): (allele) WBPaper00050480
- pop-1 (Protein pop-1): (allele) WBPaper00005278; (RNAi) WBPaper00004237
- pry-1 (Axin-like protein pry-1): (allele) WBPaper00003383; (RNAi) WBPaper00027355
- ptp-3 (Tyrosine-protein phosphatase Lar-like;protein-tyrosine-phosphatase): (allele) WBPaper00006110
- qid-6: (allele) WBPaper00006110
- R06B9.7: (allele) WBPaper00031356
- R07B1.20 (ncRNA): (allele) WBPaper00051514
- rab-11.1 (Ras-related protein rab-11.1): (RNAi) WBPaper00044216
- rab-14 (Ras-related protein Rab-14): (RNAi) WBPaper00044216
- rab-35 (Ras-related protein Rab-35): (RNAi) WBPaper00044216
- rab-39 (Ras-related protein rab-39): (RNAi) WBPaper00044216
- rab-7 (Ras-related protein Rab-7a): (RNAi) WBPaper00044216
- rab-8 (Ras-related protein Rab-8A): (RNAi) WBPaper00044216
- sfrp-1 (NTR domain-containing protein;Secreted frizzled-related protein 1;Secreted frizzled-related protein 5-like): (allele) WBPaper00038522
- sma-1 (Spectrin beta chain): (allele) WBPaper00061063
- snx-1 (PX domain-containing protein): (RNAi) WBPaper00027355; (RNAi) WBPaper00044216
- snx-3 (Sorting nexin-3): (allele) WBPaper00040324
- T16H12.9 (uncharacterized protein): (allele) WBPaper00034745
- T23G4.128: (allele) WBPaper00051514
- tlp-1 (Zinc finger protein tlp-1): (allele) WBPaper00051514
- unc-108 (Ras-related protein Rab-2): (RNAi) WBPaper00044216
- unc-40 (Netrin receptor unc-40): (allele) WBPaper00004437; (allele) WBPaper00040419
- unc-73 (CRAL-TRIO domain-containing protein;DH domain-containing protein;Rho guanine nucleotide exchange factor 26;Triple functional domain protein): (allele) WBPaper00004437
- vab-15 (Homeobox protein vab-15): (allele) WBPaper00051514
- vab-8 (Kinesin-like protein vab-8): (allele) WBPaper00024898
- vps-15 (non-specific serine/threonine protein kinase): (RNAi) WBPaper00037794
- vps-26 (Vacuolar protein sorting-associated protein 26): (allele) WB:WBVar00250513; (RNAi) WBPaper00027355
- vps-29 (Vacuolar protein sorting-associated protein 29): (allele) WBPaper00034745
- vps-34 (Phosphatidylinositol 3-kinase catalytic subunit type 3): (RNAi) WBPaper00037794
- vps-35 (Vacuolar protein sorting-associated protein 35): (RNAi) WBPaper00027355; (RNAi) WBPaper00044216
- vps-41 (Vacuolar protein sorting-associated protein 41 homolog): (RNAi) WBPaper00044995
- W03C9.5 (PTK2): (RNAi) WBPaper00044216

Phenotype: Q neuroblast lineage migration variant
The daughters of the Q neuroblasts exhibit variation in their characteristic movements compared to control animals.
Identifier: WBPhenotype:0000469
Parent terms: is a neuron migration variant
